ebna2
Homo sapiens, Harmonizome dataset GeneRIF Biological Term Annotations

Set type: biological term
Association: gene-biological term associations from literature-supported statements describing functions of genes
Measurement: association by literature curation

Genes (26):
ACKR3 BATF BCL2A1 BCL6 BIK CEBPA CEBPB CTCF FCRL5 HNRNPK IL21 MIR146A MIR21 NCOR1 NCOR2 NPM1 PIM1 PIM2 PRMT5 RBPJ RBPJL SMN1 STAT3 TCL1A TGFB1
ZMYND11
